Gene list: PMC8016706 F2
Species: Homo sapiens
Database: Enrichr library PFOCR Pathways 2023
Study: PMC8016706
Set type: genes read from a pathway figure of a published paper
Resource: https://pfocr.wikipathways.org/

Genes (13):
- BAX (BCL2 associated X, apoptosis regulator)
- BCL2 (BCL2 apoptosis regulator)
- EDA (ectodysplasin A)
- EDAR (ectodysplasin A receptor)
- EGF (epidermal growth factor)
- EGFR (epidermal growth factor receptor)
- HES1 (hes family bHLH transcription factor 1)
- MDM2 (MDM2 proto-oncogene)
- MYC (MYC proto-oncogene, bHLH transcription factor)
- RELA (RELA proto-oncogene, NF-kB subunit)
- RELB (RELB proto-oncogene, NF-kB subunit)
- TIMP3 (TIMP metallopeptidase inhibitor 3)
- WNT4 (Wnt family member 4)
